Organism: Homo sapiens
Source: Harmonizome dataset Phosphosite Textmining Biological Term Annotations
Set type: biological term
Association: protein-biological term associations by occurrence of biological term in abstracts of publications describing phosphosite on protein
Measurement: association by text-mining

Genes (76):
ABL1, AKT1, ARAP3, ATXN10, AURKB, BAK1, CALU, CD36, CDC25B, CEACAM1, CENPA, CFL1, CFTR, CHRM4, DAXX, DLC1, DMTN, DNM2, ECT2, ETS1, EZH2, FES, FOXA2, FOXO1, FOXO3,
FXYD1, GGA1, GIT1, H3C1, HCLS1, HSP90AB1, IRF3, ITGB2, KCNK2, KIT, KLF4, L1CAM, LIG1, LIMK1, MAPK1, MAPK3, MDM4, MET, MPL, NCOA3, NUSAP1, OPTN, ORC2, PGR, PIN1,
PKD1, PKLR, PPP2CA, PRKACA, PRMT3, PTPN12, RACK1, RAD51, RAD9A, RB1, RELA, RIGI, RND3, SH3KBP1, SLBP, SORL1, SORT1, SP1, SPRY2, TLN1, TOP1, TP63, VASP, YWHAE, YWHAZ,
ZNF420

Set: protein-interaction-domains-and-motifs
